Organism: Homo sapiens
Source: Enrichr library Orphanet Augmented 2021
Set type: genes associated with a disease
Resource: http://www.orphadata.org/

Genes (103):
- ADGRB2 (adhesion G protein-coupled receptor B2)
- AGAP1 (ArfGAP with GTPase domain, ankyrin repeat and PH domain 1)
- ANK2 (ankyrin 2)
- APLP1 (amyloid beta precursor like protein 1)
- ARHGAP39 (Rho GTPase activating protein 39)
- B4GALNT1 (beta-1,4-N-acetyl-galactosaminyltransferase 1)
- B4GALNT4 (beta-1,4-N-acetyl-galactosaminyltransferase 4)
- BCAR1 (BCAR1 scaffold protein, Cas family member)
- BRSK2 (BR serine/threonine kinase 2)
- C2CD4C (C2 calcium dependent domain containing 4C)
- CACNG4 (calcium voltage-gated channel auxiliary subunit gamma 4)
- CACNG7 (calcium voltage-gated channel auxiliary subunit gamma 7)
- CAMK2N2 (calcium/calmodulin dependent protein kinase II inhibitor 2)
- CAMKV (CaM kinase like vesicle associated)
- CASKIN1 (CASK interacting protein 1)
- CBARP (CACN subunit beta associated regulatory protein)
- CDK5R2 (cyclin dependent kinase 5 regulatory subunit 2)
- CERS1 (ceramide synthase 1)
- CRMP1 (collapsin response mediator protein 1)
- CSPG5 (chondroitin sulfate proteoglycan 5)
- CSRNP3 (cysteine and serine rich nuclear protein 3)
- CTXN1 (cortexin 1)
- DPYSL5 (dihydropyrimidinase like 5)
- EFNB3 (ephrin B3)
- ENAH (ENAH actin regulator)
- EPB41L1 (erythrocyte membrane protein band 4.1 like 1)
- FAM171A2 (family with sequence similarity 171 member A2)
- FAM171B (family with sequence similarity 171 member B)
- FAXC (failed axon connections homolog, metaxin like GST domain containing)
- FBLL1 (fibrillarin like rRNA 2'-O-methyltransferase 1)
- FIGN (fidgetin, microtubule severing factor)
- FJX1 (four-jointed box kinase 1)
- GAL3ST3 (galactose-3-O-sulfotransferase 3)
- GAP43 (growth associated protein 43)
- HCN4 (hyperpolarization activated cyclic nucleotide gated potassium channel 4)
- HSPA12A (heat shock protein family A (Hsp70) member 12A)
- IGFBPL1 (insulin like growth factor binding protein like 1)
- IL17RD (interleukin 17 receptor D)
- INA (internexin neuronal intermediate filament protein alpha)
- KCNQ2 (potassium voltage-gated channel subfamily Q member 2)
- KIAA1549 (KIAA1549)
- KIF1A (kinesin family member 1A)
- KIF21A (kinesin family member 21A)
- LINGO1 (leucine rich repeat and Ig domain containing 1)
- LRP4 (LDL receptor related protein 4)
- LYPD6 (LY6/PLAUR domain containing 6)
- MAGI1 (membrane associated guanylate kinase, WW and PDZ domain containing 1)
- MAP1B (microtubule associated protein 1B)
- MAPK8IP1 (mitogen-activated protein kinase 8 interacting protein 1)
- MARK1 (microtubule affinity regulating kinase 1)
- MEIS3 (Meis homeobox 3)
- MEX3A (mex-3 RNA binding family member A)
- MMP16 (matrix metallopeptidase 16)
- MPP2 (MAGUK p55 scaffold protein 2)
- MSI1 (musashi RNA binding protein 1)
- MYH10 (myosin heavy chain 10)
- NACAD (NAC alpha domain containing)
- NCAN (neurocan)
- NCKAP1 (NCK associated protein 1)
- NCS1 (neuronal calcium sensor 1)
- NDRG4 (NDRG family member 4)
- NES (nestin)
- NKAIN1 (sodium/potassium transporting ATPase interacting 1)
- NYAP1 (neuronal tyrosine phosphorylated phosphoinositide-3-kinase adaptor 1)
- PCDHA11 (protocadherin alpha 11)
- PCDHA2 (protocadherin alpha 2)
- PCDHAC2 (protocadherin alpha subfamily C, 2)
- PCGF2 (polycomb group ring finger 2)
- PEG10 (paternally expressed 10)
- PFN2 (profilin 2)
- PHF21B (PHD finger protein 21B)
- PHOX2A (paired like homeobox 2A)
- PLPPR5 (phospholipid phosphatase related 5)
- PPM1E (protein phosphatase, Mg2+/Mn2+ dependent 1E)
- PRTG (protogenin)
- PURG (purine rich element binding protein G)
- RBFOX2 (RNA binding fox-1 homolog 2)
- RCOR2 (REST corepressor 2)
- REEP2 (receptor accessory protein 2)
- RIMS4 (regulating synaptic membrane exocytosis 4)
- RND2 (Rho family GTPase 2)
- SCG2 (secretogranin II)
- SEPTIN3 (septin 3)
- SEZ6L2 (seizure related 6 homolog like 2)
- SPTBN2 (spectrin beta, non-erythrocytic 2)
- SRRM3 (serine/arginine repetitive matrix 3)
- SULT4A1 (sulfotransferase family 4A member 1)
- SYT1 (synaptotagmin 1)
- TAGLN3 (transgelin 3)
- TEAD1 (TEA domain transcription factor 1)
- TENM3 (teneurin transmembrane protein 3)
- TMEFF1 (transmembrane protein with EGF like and two follistatin like domains 1)
- TMEM132A (transmembrane protein 132A)
- TMEM151B (transmembrane protein 151B)
- TMEM179 (transmembrane protein 179)
- TMEM198 (transmembrane protein 198)
- TMEM59L (transmembrane protein 59 like)
- TUBB2A (tubulin beta 2A class IIa)
- TUBB2B (tubulin beta 2B class IIb)
- TUBB3 (tubulin beta 3 class III)
- UNC13A (unc-13 homolog A)
- VGF (VGF nerve growth factor inducible)
- ZDHHC22 (zDHHC palmitoyltransferase 22)

Gene set: Congenital fibrosis of extraocular muscles ORPHA:45358
